Organism: Mus musculus
Source: TFLink, small-scale evidence

Targets (3):
- Ctnnb1 (catenin beta 1): inferred by curator [TRRUST]; PMID 29087512, 20042409
- Maoa (monoamine oxidase A): inferred by curator [TRRUST]; PMID 29087512, 18439826
- Ucp2 (uncoupling protein 2 (mitochondrial, proton carrier)): inferred by curator [TRRUST]; PMID 29087512, 19056852

Transcription factor: Per2 (period circadian clock 2)
